Organism: Homo sapiens
Source: Harmonizome dataset MotifMap Predicted Transcription Factor Targets
Set type: transcription factor
Association: target gene-transcription factor associations predicted using known transcription factor binding site motifs
Measurement: association by computational motif search

Genes (30):
AIF1, ARRDC4, CACNA1G, CRYGN, CYP26A1, DOK4, ERI3, FLJ12825, FSTL3, HIC1, HOXA1, HOXD3, LGALS2, LINC02898, METTL3, MLLT6, MLX, NCKAP5, NPR3, NRG2, PIAS4, PML, RARA, RARB, RXRB,
SASH1, TAGAP, TINAGL1, TRIB1, ZSCAN20

Gene list: RXR::RAR_DR5
